Disease: Hematologic Neoplasms
Species: Homo sapiens
Database: Rat Genome Database disease ontology annotations
Description: Neoplasms located in the blood and blood-forming tissue (the bone marrow and lymphatic tissue). The commonest forms are the various types of LEUKEMIA, of LYMPHOMA, and of the progressive, life-threatening forms of the MYELODYSPLASTIC SYNDROMES.
Identifier: DOID:9006532
Synonyms: hematological neoplasm; Hematological Neoplasms; hematologic neoplasm; Hematopoietic Malignancies; Hematopoietic Malignancy; hematopoietic neoplasm
Parent terms: is a hematopoietic system disease; is a Neoplasms by Site
Child terms with annotated genes: hematologic cancer (6125); Bone Marrow Neoplasms (362)
Further genes annotated only to more specific terms: 6113
Evidence codes: EXP inferred from experiment; IAGP association of genotype and phenotype; IDA direct assay; IEP expression pattern

Genes annotated directly (12):
- ABCB1 (ATP binding cassette subfamily B member 1): EXP from CTD PMID:22311042
- ABO (ABO, alpha 1-3-N-acetylgalactosaminyltransferase and alpha 1-3-galactosyltransferase): susceptibility, IDA PMID:19274076
- CBL (Cbl proto-oncogene): IAGP from ClinVar PMID:19571318
- CYP2C19 (cytochrome P450 family 2 subfamily C member 19): treatment, IAGP PMID:21108329
- ETV6 (ETS variant transcription factor 6): EXP from CTD PMID:25581430; IAGP PMID:11319801
- GSTM1 (glutathione S-transferase mu 1): susceptibility, IAGP PMID:11792413
- GSTT1 (glutathione S-transferase theta 1): susceptibility, IAGP PMID:11792413
- HSPA5 (heat shock protein family A (Hsp70) member 5): EXP from CTD PMID:23777986
- MEFV (MEFV innate immunity regulator, pyrin): susceptibility, IAGP PMID:20518828
- MTHFR (methylenetetrahydrofolate reductase): treatment, IAGP PMID:21984221
- MUC1 (mucin 1, cell surface associated): IEP PMID:12186700
- PON1 (paraoxonase 1): EXP from CTD PMID:22800774 | susceptibility, IAGP PMID:22800774

Shown not to apply (2):
- GSTM1 : no association, IAGP PMID:10383893
- MTHFR : no association, IAGP PMID:21984221
